Organism: Homo sapiens
Source: Enrichr library PFOCR Pathways 2023
Set type: genes read from a pathway figure of a published paper
Resource: https://pfocr.wikipathways.org/

Genes (22):
- ADRA2B (adrenoceptor alpha 2B)
- ANGPTL2 (angiopoietin like 2)
- ANK3 (ankyrin 3)
- CALCRL (calcitonin receptor like receptor)
- CHD2 (chromodomain helicase DNA binding protein 2)
- KRAS (KRas proto-oncogene, GTPase)
- LRAT (lecithin retinol acyltransferase)
- MASTL (microtubule associated serine/threonine kinase like)
- NPS (neuropeptide S)
- NRG2 (neuregulin 2)
- PELO (pelota mRNA surveillance and ribosome rescue factor)
- PTPRR (protein tyrosine phosphatase receptor type R)
- RGS4 (regulator of G protein signaling 4)
- SCN10A (sodium voltage-gated channel alpha subunit 10)
- SHANK3 (SH3 and multiple ankyrin repeat domains 3)
- SLC25A39 (solute carrier family 25 member 39)
- SNTB2 (syntrophin beta 2)
- SSPOP (SCO-spondin, pseudogene)
- SYN2 (synapsin II)
- TBC1D8 (TBC1 domain family member 8)
- UHRF2 (ubiquitin like with PHD and ring finger domains 2)
- VAV3 (vav guanine nucleotide exchange factor 3)

Gene set: PMC7874053 F4
Study: PMC7874053
